corneal neovascularization
Caenorhabditis elegans, Alliance of Genome Resources disease annotations

New blood vessels originating from the corneal veins and extending from the limbus into the adjacent CORNEAL STROMA. Neovascularization in the superficial and/or deep corneal stroma is a sequel to numerous inflammatory diseases of the ocular anterior segment, such as TRACHOMA, viral interstitial KERATITIS, microbial KERATOCONJUNCTIVITIS, and the immune response elicited by CORNEAL TRANSPLANTATION.

Identifier: DOID:11382
Synonyms: Corneal Angiogenesis; Corneal Neovascularizations
Parent terms: is a corneal disease; is a keratitis; is a Ocular Neovascularization
Evidence codes: IEA electronic annotation

Associated genes (6):
- let-756 (Protein let-756): implicated via orthology, IEA based on FGF2 (Hsa)
- pat-2 (Integrin alpha pat-2): implicated via orthology, IEA based on Itgav (Rno)
- ver-4 (Tyrosine-protein kinase receptor ver-4): implicated via orthology, IEA based on Flt1 (Rno)
- ddr-2 (Discoidin domain-containing receptor tyrosine kinase B): implicated via orthology, IEA based on DDR2 (Hsa)
- ver-1 (Protein ver-1): implicated via orthology, IEA based on Flt1 (Rno)
- ver-3 (Tyrosine-protein kinase receptor ver-3): implicated via orthology, IEA based on Flt1 (Rno)
